Cervical Migraine Syndrome
Homo sapiens, Enrichr library DisGeNET

Set type: genes associated with a disease
Resource: https://www.disgenet.org

Genes (9):
CALCA, FHL5, TGFBR2, LRP1, TRPM8, ESR1, PRDM16, HTR2A, SUGCT
